# positive regulation of leucine import across plasma membrane (GO:1905534)

Organism: Mus musculus
Source: miEAA, GO Annotations indirect mature

microRNAs (4):
- mmu-miR-30e-5p
- mmu-miR-425-5p
- mmu-miR-694
- mmu-miR-19b-3p
